Organism: Homo sapiens
Source: miEAA, TissueAtlas mature

microRNAs (876):
hsa-miR-4257, hsa-miR-125b-1-3p, hsa-miR-1539, hsa-miR-134-5p, hsa-miR-4749-5p, hsa-miR-4499, hsa-miR-4700-3p, hsa-miR-4730, hsa-miR-4748, hsa-miR-181c-5p, hsa-miR-1260a, hsa-miR-130a-3p, hsa-miR-101-5p, hsa-miR-374a-5p, hsa-miR-4659a-3p, hsa-miR-1303, hsa-miR-18a-5p, hsa-miR-1471, hsa-miR-4444, hsa-miR-4430, hsa-miR-29c-5p, hsa-miR-4715-5p, hsa-miR-224-5p, hsa-miR-3650, hsa-miR-484,
hsa-miR-4695-5p, hsa-miR-4634, hsa-miR-454-3p, hsa-miR-3615, hsa-miR-142-3p, hsa-miR-126-3p, hsa-miR-5700, hsa-miR-3714, hsa-miR-26a-5p, hsa-miR-27b-3p, hsa-miR-34b-3p, hsa-miR-1185-1-3p, hsa-miR-30c-2-3p, hsa-miR-4717-3p, hsa-miR-23a-5p, hsa-miR-454-5p, hsa-miR-4716-5p, hsa-miR-197-3p, hsa-miR-382-5p, hsa-miR-143-5p, hsa-miR-1825, hsa-miR-93-5p, hsa-miR-1295a, hsa-miR-19b-3p, hsa-miR-219a-5p,
hsa-miR-320b, hsa-miR-3173-3p, hsa-miR-23c, hsa-miR-409-3p, hsa-miR-887-3p, hsa-miR-518c-5p, hsa-miR-432-5p, hsa-miR-192-5p, hsa-miR-10b-5p, hsa-miR-483-5p, hsa-miR-200b-5p, hsa-miR-3934-5p, hsa-miR-4726-5p, hsa-miR-512-3p, hsa-miR-4436b-5p, hsa-miR-328-3p, hsa-miR-1183, hsa-miR-6722-5p, hsa-miR-211-5p, hsa-miR-3202, hsa-miR-125b-2-3p, hsa-miR-4733-5p, hsa-miR-3130-3p, hsa-miR-1238-5p, hsa-miR-2861,
hsa-miR-5703, hsa-miR-335-5p, hsa-miR-519e-5p, hsa-miR-130b-3p, hsa-miR-4732-5p, hsa-miR-4428, hsa-miR-4492, hsa-miR-4433a-5p, hsa-miR-4725-3p, hsa-miR-373-5p, hsa-miR-4767, hsa-miR-4667-3p, hsa-miR-6090, hsa-miR-1247-5p, hsa-miR-664b-3p, hsa-miR-142-5p, hsa-miR-4447, hsa-miR-892b, hsa-miR-363-3p, hsa-miR-1285-5p, hsa-miR-3176, hsa-miR-32-5p, hsa-miR-30e-5p, hsa-miR-4768-3p, hsa-miR-1307-3p,
hsa-miR-1237-3p, hsa-miR-4701-3p, hsa-miR-4646-5p, hsa-miR-206, hsa-miR-125b-5p, hsa-miR-4741, hsa-miR-4516, hsa-miR-4784, hsa-miR-26b-5p, hsa-miR-92a-3p, hsa-miR-199b-5p, hsa-miR-3713, hsa-miR-1228-5p, hsa-miR-1304-3p, hsa-miR-885-5p, hsa-let-7c-5p, hsa-miR-502-5p, hsa-miR-2276-3p, hsa-miR-664b-5p, hsa-miR-4710, hsa-miR-4531, hsa-miR-4446-5p, hsa-miR-6069, hsa-miR-144-3p, hsa-miR-4458,
hsa-miR-539-5p, hsa-miR-4640-3p, hsa-miR-548d-5p, hsa-miR-103a-3p, hsa-miR-4317, hsa-let-7f-1-3p, hsa-miR-4665-3p, hsa-miR-514b-3p, hsa-miR-3196, hsa-miR-200a-5p, hsa-miR-1207-5p, hsa-miR-4701-5p, hsa-miR-5088-5p, hsa-miR-6500-5p, hsa-miR-181a-5p, hsa-miR-30a-5p, hsa-miR-4486, hsa-miR-4539, hsa-miR-518b, hsa-miR-3150b-5p, hsa-miR-5197-3p, hsa-miR-718, hsa-miR-183-5p, hsa-miR-6511b-5p, hsa-miR-491-3p,
hsa-miR-10b-3p, hsa-miR-144-5p, hsa-miR-3177-3p, hsa-miR-129-1-3p, hsa-miR-711, hsa-miR-10a-5p, hsa-miR-6716-3p, hsa-miR-652-3p, hsa-miR-4648, hsa-miR-4656, hsa-miR-4502, hsa-miR-4281, hsa-miR-2278, hsa-miR-6717-5p, hsa-miR-3185, hsa-miR-4740-5p, hsa-miR-338-3p, hsa-miR-4770, hsa-miR-27a-3p, hsa-miR-140-3p, hsa-miR-4668-5p, hsa-miR-18b-3p, hsa-miR-4465, hsa-miR-664a-5p, hsa-miR-4667-5p,
hsa-miR-4326, hsa-miR-675-3p, hsa-miR-892c-3p, hsa-miR-4690-5p, hsa-miR-4327, hsa-miR-4455, hsa-miR-4466, hsa-miR-338-5p, hsa-miR-1181, hsa-miR-6515-3p, hsa-miR-1233-5p, hsa-miR-146b-5p, hsa-miR-760, hsa-miR-500a-5p, hsa-miR-337-3p, hsa-miR-6722-3p, hsa-miR-5587-5p, hsa-miR-939-3p, hsa-miR-4763-5p, hsa-miR-501-3p, hsa-miR-3972, hsa-miR-5003-5p, hsa-miR-2392, hsa-miR-4675, hsa-miR-4450,
hsa-miR-642a-3p, hsa-miR-138-2-3p, hsa-miR-452-5p, hsa-miR-374b-5p, hsa-miR-5684, hsa-miR-3127-5p, hsa-miR-4323, hsa-miR-4251, hsa-miR-3960, hsa-miR-149-3p, hsa-miR-150-5p, hsa-miR-1182, hsa-miR-4462, hsa-miR-1202, hsa-miR-4443, hsa-miR-151a-3p, hsa-miR-937-3p, hsa-miR-5100, hsa-miR-362-3p, hsa-miR-3612, hsa-miR-622, hsa-miR-4697-5p, hsa-miR-4485-3p, hsa-miR-4776-5p, hsa-miR-6511b-3p,
hsa-miR-125a-5p, hsa-miR-4687-3p, hsa-miR-4716-3p, hsa-miR-4322, hsa-miR-184, hsa-miR-22-5p, hsa-miR-6130, hsa-miR-4472, hsa-miR-377-3p, hsa-miR-154-5p, hsa-miR-4280, hsa-miR-128-3p, hsa-miR-5585-3p, hsa-miR-381-3p, hsa-miR-139-3p, hsa-miR-4274, hsa-miR-3610, hsa-miR-5090, hsa-miR-218-5p, hsa-miR-933, hsa-miR-513c-5p, hsa-miR-1296-5p, hsa-miR-4519, hsa-miR-6510-5p, hsa-miR-502-3p,
hsa-miR-663a, hsa-let-7b-5p, hsa-miR-764, hsa-miR-6724-5p, hsa-miR-6509-5p, hsa-miR-3935, hsa-miR-1973, hsa-miR-3689a-5p, hsa-miR-6075, hsa-miR-1229-3p, hsa-miR-939-5p, hsa-miR-655-3p, hsa-miR-4723-3p, hsa-miR-1976, hsa-miR-4533, hsa-miR-16-2-3p, hsa-miR-195-5p, hsa-miR-30d-5p, hsa-miR-550a-5p, hsa-miR-34b-5p, hsa-miR-4290, hsa-miR-4632-5p, hsa-miR-129-5p, hsa-miR-6129, hsa-miR-3135b,
hsa-miR-205-5p, hsa-miR-155-5p, hsa-miR-550a-3-5p, hsa-miR-4284, hsa-miR-574-5p, hsa-miR-20a-5p, hsa-miR-33b-3p, hsa-miR-2116-3p, hsa-miR-3654, hsa-miR-4421, hsa-miR-3679-5p, hsa-miR-1180-3p, hsa-miR-557, hsa-miR-4253, hsa-miR-4507, hsa-miR-4731-3p, hsa-miR-151a-5p, hsa-miR-5003-3p, hsa-miR-6127, hsa-miR-187-5p, hsa-miR-188-5p, hsa-miR-4267, hsa-miR-1234-3p, hsa-miR-6133, hsa-miR-4315,
hsa-miR-1910-5p, hsa-miR-205-3p, hsa-miR-3187-5p, hsa-miR-4769-5p, hsa-miR-4745-5p, hsa-miR-584-5p, hsa-miR-204-5p, hsa-miR-3938, hsa-miR-4728-3p, hsa-miR-4646-3p, hsa-miR-4482-3p, hsa-miR-370-3p, hsa-miR-1909-5p, hsa-miR-4442, hsa-miR-1268b, hsa-miR-197-5p, hsa-miR-3678-3p, hsa-miR-4787-3p, hsa-miR-4324, hsa-miR-6716-5p, hsa-miR-378b, hsa-miR-550a-3p, hsa-miR-4493, hsa-miR-623, hsa-miR-6086,
hsa-miR-1972, hsa-miR-3927-5p, hsa-miR-2467-3p, hsa-miR-3189-5p, hsa-miR-3177-5p, hsa-miR-136-5p, hsa-miR-765, hsa-miR-551b-3p, hsa-miR-4313, hsa-miR-1914-3p, hsa-miR-152-3p, hsa-miR-4787-5p, hsa-miR-4506, hsa-miR-5588-3p, hsa-miR-520e-3p, hsa-miR-493-3p, hsa-miR-514b-5p, hsa-miR-4259, hsa-miR-3121-3p, hsa-miR-4297, hsa-miR-4484, hsa-miR-4633-5p, hsa-miR-6068, hsa-miR-5190, hsa-miR-1237-5p,
hsa-miR-613, hsa-miR-32-3p, hsa-miR-6511a-5p, hsa-miR-595, hsa-miR-423-5p, hsa-miR-371a-5p, hsa-miR-551b-5p, hsa-miR-200c-3p, hsa-miR-770-5p, hsa-miR-4436b-3p, hsa-miR-492, hsa-miR-3925-5p, hsa-miR-19a-3p, hsa-miR-6500-3p, hsa-miR-362-5p, hsa-miR-548aj-3p, hsa-miR-3181, hsa-miR-5708, hsa-miR-5008-5p, hsa-miR-3620-5p, hsa-miR-6076, hsa-miR-4451, hsa-miR-582-5p, hsa-miR-107, hsa-miR-3146,
hsa-miR-18b-5p, hsa-miR-3680-3p, hsa-miR-6126, hsa-miR-210-3p, hsa-miR-378j, hsa-miR-4713-3p, hsa-miR-6088, hsa-miR-3692-5p, hsa-miR-151b, hsa-miR-498-5p, hsa-miR-4640-5p, hsa-miR-23a-3p, hsa-miR-6508-5p, hsa-miR-509-5p, hsa-miR-30e-3p, hsa-let-7g-5p, hsa-miR-1305, hsa-miR-1-3p, hsa-miR-563, hsa-miR-140-5p, hsa-miR-324-3p, hsa-miR-3154, hsa-miR-320c, hsa-miR-3937, hsa-miR-6085,
hsa-miR-6084, hsa-miR-548c-3p, hsa-let-7e-5p, hsa-miR-921, hsa-miR-99a-5p, hsa-miR-4647, hsa-miR-133a-3p, hsa-miR-4786-3p, hsa-miR-1208, hsa-miR-2277-3p, hsa-miR-3665, hsa-miR-4526, hsa-miR-4674, hsa-miR-4725-5p, hsa-miR-518a-5p, hsa-miR-451b, hsa-miR-3617-5p, hsa-miR-4698, hsa-miR-4496, hsa-miR-4721, hsa-miR-3659, hsa-miR-3131, hsa-miR-494-3p, hsa-miR-1224-5p, hsa-miR-630,
hsa-miR-340-5p, hsa-miR-146a-5p, hsa-miR-17-5p, hsa-miR-4515, hsa-miR-1185-2-3p, hsa-miR-3187-3p, hsa-miR-4254, hsa-miR-4750-5p, hsa-miR-1247-3p, hsa-miR-203a-3p, hsa-miR-5001-5p, hsa-let-7f-5p, hsa-miR-378a-3p, hsa-miR-4311, hsa-miR-548x-3p, hsa-miR-193b-5p, hsa-miR-1207-3p, hsa-miR-6503-3p, hsa-miR-5196-5p, hsa-miR-3940-3p, hsa-miR-670-5p, hsa-miR-3675-3p, hsa-miR-5196-3p, hsa-miR-4508, hsa-miR-516a-5p,
hsa-miR-5572, hsa-miR-96-5p, hsa-miR-4734, hsa-miR-324-5p, hsa-miR-4449, hsa-miR-431-5p, hsa-miR-483-3p, hsa-miR-3138, hsa-miR-4653-3p, hsa-miR-4468, hsa-miR-4304, hsa-miR-345-3p, hsa-miR-181d-5p, hsa-miR-6124, hsa-miR-3149, hsa-miR-4522, hsa-miR-1273c, hsa-miR-550b-2-5p, hsa-miR-4286, hsa-miR-4655-5p, hsa-miR-150-3p, hsa-miR-6073, hsa-miR-4505, hsa-miR-191-3p, hsa-miR-612,
hsa-miR-4636, hsa-miR-605-5p, hsa-miR-4728-5p, hsa-miR-1226-5p, hsa-miR-3200-5p, hsa-miR-139-5p, hsa-miR-762, hsa-miR-654-5p, hsa-miR-4296, hsa-miR-4763-3p, hsa-miR-940, hsa-miR-4497, hsa-miR-320a-3p, hsa-miR-424-3p, hsa-miR-4470, hsa-miR-1268a, hsa-miR-149-5p, hsa-miR-23b-3p, hsa-miR-636, hsa-miR-320d, hsa-miR-934, hsa-miR-617, hsa-miR-4638-5p, hsa-miR-650, hsa-miR-497-5p,
hsa-miR-4483, hsa-miR-22-3p, hsa-miR-564, hsa-miR-638, hsa-miR-30b-3p, hsa-miR-548y, hsa-miR-640, hsa-miR-486-5p, hsa-miR-1299, hsa-miR-4695-3p, hsa-miR-4737, hsa-miR-3666, hsa-miR-214-3p, hsa-miR-193b-3p, hsa-miR-3174, hsa-miR-4655-3p, hsa-miR-5739, hsa-miR-6074, hsa-miR-4312, hsa-miR-193a-5p, hsa-miR-4314, hsa-miR-2114-3p, hsa-miR-214-5p, hsa-miR-4310, hsa-miR-4669,
hsa-miR-3689f, hsa-miR-378i, hsa-miR-5787, hsa-miR-5189-5p, hsa-miR-4422, hsa-miR-590-5p, hsa-miR-4513, hsa-miR-500a-3p, hsa-miR-3064-5p, hsa-miR-378e, hsa-miR-3926, hsa-miR-548ae-3p, hsa-miR-1236-5p, hsa-miR-1321, hsa-miR-297, hsa-miR-221-3p, hsa-miR-6083, hsa-miR-505-3p, hsa-miR-3117-3p, hsa-miR-335-3p, hsa-miR-671-5p, hsa-miR-663b, hsa-miR-145-3p, hsa-miR-345-5p, hsa-miR-1915-3p,
hsa-miR-361-3p, hsa-miR-3137, hsa-miR-542-5p, hsa-miR-29b-3p, hsa-let-7a-5p, hsa-miR-378f, hsa-miR-532-3p, hsa-miR-20b-5p, hsa-miR-3911, hsa-miR-1238-3p, hsa-miR-513a-3p, hsa-miR-4535, hsa-miR-4456, hsa-miR-4738-3p, hsa-miR-6165, hsa-miR-3622a-5p, hsa-miR-6131, hsa-miR-648, hsa-miR-4788, hsa-miR-625-3p, hsa-miR-3158-3p, hsa-miR-652-5p, hsa-miR-4697-3p, hsa-miR-4732-3p, hsa-miR-6132,
hsa-miR-4279, hsa-miR-766-5p, hsa-miR-3155b, hsa-miR-4530, hsa-miR-449c-3p, hsa-miR-1260b, hsa-miR-4739, hsa-miR-4685-5p, hsa-miR-936, hsa-miR-4440, hsa-miR-525-5p, hsa-miR-1229-5p, hsa-miR-378d, hsa-miR-3646, hsa-miR-874-3p, hsa-miR-615-3p, hsa-miR-5195-5p, hsa-miR-374c-5p, hsa-miR-3188, hsa-miR-6511a-3p, hsa-miR-4269, hsa-miR-708-5p, hsa-miR-7-5p, hsa-miR-199a-5p, hsa-miR-3617-3p,
hsa-miR-4271, hsa-miR-4673, hsa-miR-195-3p, hsa-miR-572, hsa-miR-3158-5p, hsa-miR-4743-5p, hsa-miR-526b-5p, hsa-miR-500b-5p, hsa-miR-5008-3p, hsa-miR-6512-5p, hsa-miR-3197, hsa-miR-766-3p, hsa-miR-4688, hsa-miR-664a-3p, hsa-miR-4689, hsa-miR-1291, hsa-miR-3195, hsa-miR-520b-3p, hsa-miR-3620-3p, hsa-miR-15a-5p, hsa-miR-5187-5p, hsa-miR-3171, hsa-miR-1306-3p, hsa-miR-548q, hsa-miR-665,
hsa-miR-148b-3p, hsa-miR-3976, hsa-miR-3621, hsa-miR-98-3p, hsa-miR-365a-3p, hsa-miR-4481, hsa-miR-1290, hsa-miR-378g, hsa-miR-499a-5p, hsa-miR-3184-3p, hsa-miR-3132, hsa-miR-4714-5p, hsa-miR-29c-3p, hsa-miR-4514, hsa-miR-629-3p, hsa-miR-339-3p, hsa-miR-769-3p, hsa-miR-4778-5p, hsa-miR-371b-5p, hsa-miR-425-3p, hsa-miR-4446-3p, hsa-miR-3147, hsa-miR-3614-5p, hsa-miR-4749-3p, hsa-miR-5581-5p,
hsa-miR-1323, hsa-miR-548f-3p, hsa-miR-193a-3p, hsa-miR-4785, hsa-miR-211-3p, hsa-let-7b-3p, hsa-miR-198, hsa-miR-4534, hsa-miR-186-5p, hsa-miR-614, hsa-miR-4488, hsa-miR-421, hsa-miR-127-3p, hsa-miR-575, hsa-miR-98-5p, hsa-miR-449b-3p, hsa-miR-4707-5p, hsa-miR-3622b-5p, hsa-miR-15b-5p, hsa-miR-3198, hsa-miR-296-5p, hsa-miR-6503-5p, hsa-miR-4753-5p, hsa-miR-4644, hsa-miR-631,
hsa-miR-5580-3p, hsa-miR-3180-3p, hsa-miR-642b-3p, hsa-miR-3648, hsa-miR-122-5p, hsa-miR-202-3p, hsa-miR-4682, hsa-miR-3125, hsa-miR-4660, hsa-miR-3161, hsa-miR-1470, hsa-miR-660-5p, hsa-miR-877-5p, hsa-miR-1587, hsa-miR-182-5p, hsa-miR-4773, hsa-miR-1285-3p, hsa-miR-320e, hsa-miR-342-3p, hsa-miR-30b-5p, hsa-miR-4494, hsa-miR-3605-5p, hsa-miR-758-5p, hsa-miR-532-5p, hsa-miR-1281,
hsa-miR-3945, hsa-miR-4783-3p, hsa-miR-634, hsa-miR-425-5p, hsa-miR-424-5p, hsa-miR-34a-5p, hsa-miR-122b-3p, hsa-miR-6081, hsa-miR-129-2-3p, hsa-miR-548ai, hsa-miR-3679-3p, hsa-miR-25-3p, hsa-miR-659-3p, hsa-miR-6718-5p, hsa-miR-365b-5p, hsa-miR-378c, hsa-miR-4676-5p, hsa-miR-4758-5p, hsa-miR-451a, hsa-miR-508-5p, hsa-miR-501-5p, hsa-miR-5194, hsa-miR-122-3p, hsa-miR-3162-3p, hsa-miR-30c-5p,
hsa-miR-3660, hsa-miR-126-5p, hsa-miR-602, hsa-miR-5571-5p, hsa-miR-4270, hsa-miR-4666b, hsa-miR-1249-3p, hsa-miR-4489, hsa-miR-4672, hsa-miR-1225-5p, hsa-miR-1236-3p, hsa-miR-376c-3p, hsa-miR-423-3p, hsa-miR-194-5p, hsa-miR-148a-3p, hsa-miR-3677-3p, hsa-miR-4463, hsa-miR-199a-3p, hsa-miR-132-3p, hsa-miR-3180-5p, hsa-miR-24-3p, hsa-miR-3934-3p, hsa-miR-1203, hsa-miR-495-3p, hsa-miR-378a-5p,
hsa-miR-223-3p, hsa-miR-4433a-3p, hsa-miR-30a-3p, hsa-miR-4793-5p, hsa-miR-185-5p, hsa-miR-365a-5p, hsa-miR-21-3p, hsa-miR-145-5p, hsa-miR-1295b-3p, hsa-miR-222-3p, hsa-miR-3652, hsa-miR-1469, hsa-miR-28-5p, hsa-miR-21-5p, hsa-miR-215-5p, hsa-miR-485-3p, hsa-miR-1261, hsa-miR-5093, hsa-miR-3907, hsa-miR-16-5p, hsa-miR-3141, hsa-miR-490-5p, hsa-miR-1275, hsa-miR-3663-5p, hsa-miR-3616-3p,
hsa-miR-610, hsa-miR-4291, hsa-miR-625-5p, hsa-miR-1250-5p, hsa-miR-361-5p, hsa-miR-4538, hsa-miR-212-3p, hsa-miR-4652-3p, hsa-miR-1915-5p, hsa-miR-4707-3p, hsa-miR-5010-5p, hsa-miR-6507-3p, hsa-miR-1246, hsa-miR-4651, hsa-miR-513b-5p, hsa-miR-4487, hsa-miR-1228-3p, hsa-miR-376a-3p, hsa-miR-4642, hsa-miR-4306, hsa-miR-6514-3p, hsa-miR-3190-5p, hsa-miR-99b-5p, hsa-miR-4294, hsa-let-7i-5p,
hsa-miR-5696, hsa-miR-1227-5p, hsa-miR-5006-5p, hsa-miR-1307-5p, hsa-miR-4665-5p, hsa-miR-513a-5p, hsa-miR-29a-3p, hsa-miR-6089, hsa-miR-4476, hsa-miR-6507-5p, hsa-miR-4769-3p, hsa-let-7d-5p, hsa-miR-4793-3p, hsa-miR-143-3p, hsa-miR-520d-3p, hsa-miR-3170, hsa-miR-3194-5p, hsa-miR-4649-3p, hsa-miR-4299, hsa-miR-3917, hsa-miR-331-3p, hsa-miR-601, hsa-miR-574-3p, hsa-miR-17-3p, hsa-miR-4429,
hsa-miR-3651, hsa-miR-3162-5p, hsa-miR-486-3p, hsa-miR-4260, hsa-miR-937-5p, hsa-miR-3148, hsa-miR-4758-3p, hsa-miR-4711-3p, hsa-miR-101-3p, hsa-miR-548ap-3p, hsa-miR-3163, hsa-miR-4441, hsa-miR-4755-3p, hsa-miR-135a-3p, hsa-miR-3156-5p, hsa-miR-301a-3p, hsa-miR-1288-3p, hsa-miR-885-3p, hsa-miR-100-5p, hsa-miR-3190-3p, hsa-miR-3667-5p, hsa-miR-4510, hsa-miR-181b-5p, hsa-miR-141-3p, hsa-miR-4298,
hsa-miR-4638-3p, hsa-miR-133b, hsa-miR-30c-1-3p, hsa-miR-4746-3p, hsa-miR-99b-3p, hsa-miR-6125, hsa-miR-196b-5p, hsa-miR-4664-3p, hsa-miR-4478, hsa-miR-4800-5p, hsa-miR-125a-3p, hsa-miR-422a, hsa-miR-3940-5p, hsa-miR-4261, hsa-miR-3682-3p, hsa-miR-517-5p, hsa-miR-3663-3p, hsa-miR-5195-3p, hsa-miR-583, hsa-miR-3189-3p, hsa-miR-654-3p, hsa-miR-181c-3p, hsa-miR-1258, hsa-miR-4654, hsa-miR-106b-5p,
hsa-miR-5010-3p

microRNA set: vein
